Factor: Ehmt2 (euchromatic histone lysine N-methyltransferase 2)
Species: Mus musculus
Database: ChIP-Atlas target genes
Method: ChIP-seq peaks within 1 kb of the transcription start site, averaged over public experiments; at most 1,000 genes are listed

Genes ranked by mean peak score (998):
Asmt, Ndufs5, Oasl1, Bod1, Rps29, Tmem42, Npas4, Lage3, Gm7972, Plag1, Msi2, Nfia, Mllt3, Snap47, Jmjd4, Abca12, Anks1b, Cflar, Zfp811, Map2k6, Nova2, Vstm2l, Iglon5, Jade1, Srbd1,
Maz, Usf2, Sfi1, Vmn2r4, Atrx, Slc25a24, Tab2, Hsd17b10, Gm51598, Tmem266, Kcnj6, Obox6, Asxl3, Tbkbp1, Dgka, Gmeb1, Dux, Crebzf, Zmynd8, Top2b, Ube2f, Agtpbp1, Ggnbp2, Tmem278, Cibar2,
Hoxa4, Chst1, Fxn, Zfp382, Phlda2, Eif1ax, Lrp1, Sfmbt2, Mapk8ip2, Galnt7, A930007A09Rik, Hrh2, Asap1, Ubr4, Spry2, Usf3, Panx2, Twist1, Itpk1, Zfp219, Exoc6, Sh3bp2, Rbm43, Lims1, Slc2a9,
Plxnd1, Pcbp2, Fam171a1, Dct, Atxn10, Slc4a7, Xkr6, Awat2, Mtres1, Slc12a5, Camta1, Bmi1, Glis2, Ube2r2, Gpn3, Frmd6, Fam216a, Ccdc92b, Kansl1l, Unc45b, Nat3, Zfand3, Chd3, Mllt10, Tshz3,
Npr1, Exo5, Trim8, Rcor3, Sall3, Hoxc13, Bhlhe40, Plekhg1, Nr3c1, Cacna1a, Dpp10, Cacng2, Cacnb2, Zmym4, Pgap2, Fgf8, Bbs2, Smurf1, Gab3, Layn, Epc2, Ascl4, Ube2e3, Ifi27l2a, Grb14,
Bptf, Cnnm4, Zmym5, Syap1, Itih3, Cpt2, Akap7, Zfp563, Prdm16, Ass1, Cacng7, Dnajb4, Arid1a, Zrsr2-ps1, Commd1, Tbl1xr1, Apbb1, Sh2d6, Optc, Dusp16, Brpf3, Nup155, Gdi1, Zbtb35, Scn8a,
Gpbp1, Dnm3, Chil5, Nhsl3, Slfn10, Sema4d, Rspo3, Plpp4, Psmd14, Cdk9, Wsb2, Tcf4, Pum2, Ppp1r3d, Pip5k1b, Fam217b, Fads2, Ctnnb1, Nfix, Ly6m, Letmd1, Ggh, Dnah17, Sgms1, Rnf38,
Yy1, Mbd6, Gnao1, Dipk2a, Atp8a2, Smarcc2, Rai1, Hltf, Gabre, Commd8, Cmtm6, Bcl6, Rflnb, Smco4, Igfbp2, Xiap, Mmgt2, Lrrc75a, Gip, Fgf13, Usp34, Ern2, Zfp65, Shisal1, Ctdsp1,
Ctag2l1, Tro, Smim17, Slc7a14, Safb2, Safb, Ralgps1, Lamp1, Zfp740, Ubald2, Sox1, Sort1, Rxra, Nfatc2ip, Lhx2, Csad, Slc38a5, Lcorl, Stard10, Tcn2, Ino80, Eddm3b, Snapc4, Pla2g7, Nlrp4f,
Jade3, Entpd7, Ccni, 2010109A12Rik, Sorcs3, Hhip, Trmt2b, Tmem9, Tmcc3, Smad7, Rfx3, Ndrg4, Atp2b2, Qrfp, Ubp1, Ntrk3, Ncald, Lix1l, Zfp579, Rpsa, Lox, Smad1, Foxn2, Crebbp, Wiz,
Shank3, Reep5, Nkpd1, Actr10, Wwc2, Tmem150c, Capzb, Ada, Washc5, Thoc2l, Sytl3, Rnf214, Rfx2, Phc1, Pcsk7, Pcbp4, Nsmce2, Npm3, Fbll1, Garin5b, Bend4, Cacna2d1, Zfp516, Sstr2, Sp3,
Slc25a12, Pias2, Pde6d, Nxf2, Mta1, Map3k1, Lims2, Cops7b, Tmt1a, Fam167a, Suclg1, Lypd11, Cap2, Atp11c, Shoc2, Esrrg, Bbip1, Zfp407, Zfp384, Ugt8a, Uba5, Tafa5, Rab25, Pde9a, Irx2,
Gal3st1, Dnal1, Acad11, 1700016H13Rik, Zeb1, Syngap1, Rab3ip, Twist2, Tomm34, Sema5a, Onecut2, Neurl3, Kat2b, Rigi, Thbs4, Hfe, Depdc5, Cryzl2, Ccnd1, Cbarp, Adra2a, Zfp91, Stx16, Slc25a23, Rcc2,
Lpxn, Pwwp4a, Atf1, Zbtb4, Plaur, Ankrd13d, Wdr72, Tnfaip8l3, Tmem109, Ppp3cb, Nkiras1, Mapk10, Il13ra1, Cpn1, Ccdc183, Atxn7, Hmgb1, H2-Q8, H2-Q6, Celf3, Acin1, Sec61b, Mmadhc, Mis18a, Fam90a1b,
Apoo, Alg2, Stmnd1, Sncaip, Scrt1, Rttn, Os9, Fam163b, Ctsf, Arglu1, Adgrg6, Ror1, Skint7, Pkp4, Hmgb3, Drp2, Dclk3, Ctnnd1, Ccdc148, Btbd18, BC028528, Aph1a, Prrc2b, Lipg, Dynlt5,
St8sia2, Phkg2, Zfp944, Zfp758, Spty2d1, Septin4, Rtbdn, Rbm25, Tob1, Stac3, Spc24, Ppp2cb, Pea15a, Nt5e, Lca5, Hpca, Lrrc78, Rimklb, Kcnq4, Glra1, Nr2f1, Itih5, Gins1, Astn1, Ret,
Prrg1, Myl6, Lmx1b, Gpx6, Braf, Zfp148, Xkr7, Pcdh19, Nfx1, Acsl6, Stat3, Sema4c, Drgx, Mpped1, Ctbp1, Crlf2, Abi1, Taf7l, Syt6, Map3k2, Kdm3b, Erf, Cfap221, Angel2, Pknox2,
Kctd15, Kcnmb4, Inip, Gprc5c, Ffar4, Slc24a3, Prkn, Pacrg, Lars2, Ilrun, Igtp, Hopx, Hip1r, Extl3, Dmtn, Ciita, H3f3a, Smarcc1, Rnf208, Mecom, Lin28b, Fndc7, Fermt2, Cabp7, Add3,
Vat1l, Ninj2, D630003M21Rik, C2cd5, Calb2, Usp32, Tle7, Pknox1, Mical3, Kmt2d, Hook1, Fxr1, Creb5, Ube2b, Npr2, Mcm6, Cd177, Zbtb2, Satb1, Pds5b, Cmya5, Acvr2b, Slc39a1, Slc15a4, Rmnd1,
Rap1gds1, Ptges, Plppr4, Plekho1, Megf10, Fads2b, Eml5, Cebpe, Capn6, Dcph1, Adgrb1, Prkag2, Grk3, BC048507, Vgll2, Tmem200c, Taf3, Stx1b, Stk17b, Ssbp2, Rnf32, Pla2g5, Neurog1, Msl2, Mllt11,
Mcc, Klf16, Cdv3, Cdc42se1, Caprin1, Cacnb3, Kdm6b, Celsr3, Tmem51, Sohlh1, Ocrl, Nfat5, Msl1, Lrp12, Apln, Aldoa, Zbtb42, Tlr3, Pisd, Nab2, Mllt6, Mapk1ip1l, Fst, Foxf1, Atxn7l3,
Vta1, Socs5, Plekho2, Pip5k1a, Ly96, Dusp18, Cyp26c1, Cfap69, Arhgef11, Ahdc1, 4921536K21Rik, Fbxo44, Ttll8, Ttc33, Ppp1r9a, Nr2f6, Foxn4, Drd2, Arhgap45, Adgrg1, Urb2, Taf5l, Pde10a, Mosmo, Kctd12,
Fas, Elob, Dgkd, Atn1, Alx1, Brwd1, Trak1, Tle6, Ndufaf2, Lypd9, Ldhc, Jade2, Hdac6, Gclc, Fbxl5, Epb41, Csnk1d, Aven, Asb7, Asb2, Akr1b8, Mn1, Gprin1, Gm9805, Syde1,
Samd1, H2-Q9, H2-Q7, Ctbp2, Atp5if1, Wbp2, Slc6a4, Slc30a1, Pdgfa, Npepps, Mill2, Med26, Mbl1, Lzts3, Ift88, Ifit1bl2, Ifit1, Gjb6, G0s2, Ddit4l, Brsk2, Atp6v0c, Asic2, Arrdc3, Rnf111,
Reln, Mybl1, Kcnj4, Gdpd2, Egfl6, Tent5c, Plekhb2, Parvb, Gatad1, Eid1, Cplx2, Cep72, Ppp5c, Oga, Mettl9, Foxe1, Dlgap4, Cyp4f15, Cdk8, Acvr1b, Wnt10b, Tmcc1, Memo1, Lrrc42, Ift25,
Cdk5r1, Cacna2d2, Vmn1r1, Ppp4r4, Flot1, Abhd17b, 1110059E24Rik, Tmem150a, Slc24a5, Prss35, Plekhg5, Lhfpl2, H4c11, Grid1, Gm2237, Cnot6, Axl, Anxa5, 1810062G17Rik, Socs7, Rps6ka3, Npm2, Mapk1, Fnip1, Fbxo28,
Ca10, Bcl11a, B3gnt3, Atp11a, Socs6, Scara3, Rad23b, Chd1, Adgrg5, Arln, Tarbp1, Syce2, Srrt, Smo, Slc17a9, Prpf40a, Polr2a, Plppr1, Olfm2, Neurog2, Lrfn1, Gm51573, Gdpd1, Dcaf15, Col28a1,
Arl6ip6, Arhgef10, Tppp2, Rgs9bp, Numbl, Jarid2, Golga7b, Fgfrl1, Cox7a1, Ankrd27, Rbms1, Cryba4, Syt3, Pwwp2a, Phactr4, Pcsk2, Mrps26, Mgat4d, Mapk3, Gls2, Foxp1, Fbxo32, Dok7, Dcxr, Btbd9,
Arl6ip4, AF067063, Brd10, Zbtb18, Uimc1, Trafd1, Ark2c, Igsf21, Gm33933, Wnt3a, Trim41, Krt79, Dync1li2, Clcn1, C1galt1c1, Bcl2, Adgrf3, Thra, Sptbn4, Setd5, Plekhg6, Cdh2, Cast, Zfp358, Trpd52l3,
Syncrip, Rnps1, Rarb, Mfap3, Ino80c, Gid8, Fam114a2, Dido1, Cdc42ep5, Brinp2, B4galt4, Ankrd60, Acoxl, Wdr59, Traf3, Taf15, Rnasek, Gpc1, Foxa1, Bid, Adipor2, Tmem184a, Slc9a2, Slc6a12, Scn3a,
Rap2c, Hmx2, Dnajb2, Cyp2j13, Ctnna2, Cd44, Whrn, Tbx4, Sema7a, Scnn1b, Plekhg4, Mgat3, Tmed8, Stag2, Samd15, Rrad, Rhog, Jam2, Gatad2b, Rrp7a, Pros1, Meioc, Kif2a, Kcne1, Henmt1,
Gprin2, Gdf11, Emid1, Cpox, Cdh8, Cd24a, Ccnq, Auts2, Srxn1, Rbm12b1, Oat, Mki67, Klf3, Irak1bp1, Foxr2, Dbndd1, Chd7, Cdkn1c, Cacna2d3, Acat3, AI987944, Wdr33, Cul3, Carmil1, Zbtb6,
Tmem263, Mob2, Map3k9, Gpr88, Fhl4, Ffar2, Coch, Bhlhe41, Esrp1, Emp2, Ntaq1, Tlcd1, Stambp, Rpl14, Prkg1, Mturn, Mtm1, Hdac1, Fezf1, Brsk1, Pde8b, Ncoa6, Hs3st2, Tubb4b, Slc38a8,
Sgk3, Rprd1a, Rbp4, Maob, Dnttip2, Zic1, Trim37, Tpst2, Tnfrsf25, Srcin1, Rnf11, Rbpms2, Plekhh3, Nfkbia, Mtmr11, Midn, Med16, Irx6, Hipk2, Ep300, 2310033P09Rik, Ttll4, Tnxb, Nkx1-2, L3mbtl3,
Klf17, Gabrb3, Dnajc14, Camk2n2, Spata31e2, Sulf2, Stpg1, Spata45, Smim40, Slc31a2, Pnrc2, Nol4, Nipal3, Nfib, Lrrc66, Hs3st6, Greb1l, Fhl1, Eln, Dnmt3a, Ppt2, Dchs1, Batf3, Zfp787, Ybx1,
Upp1, Ubash3b, Srsf12, Serpinb6a, Rdh10, Plxna1, Plac8, Pde4dip, Pappa, Mpp3, Hdac8, Ggnbp1, Dyrk2, Dlg4, Bdnf, Bak1, Arid3a, Abhd12b, Ptgs1, Map9, Fbxo30, Bhlha15, Unkl, Twf1, Tfap2a,
Tex264, Son, Slc9a6, Slc22a16, Sim1, Shank1, Plcb4, Pkn3, Pgm2l1, Pex11g, Muc1, Med13, Icosl, Greb1, Gart, Fgf12, Elp5, Dzip1, Cxxc5, Ctdnep1, Cacfd1, Brwd3, Astn2, Amotl2, Pex39,
Ttll1, Map2k2, Grid2ip, Celf2, Arhgef2, Adora1, Tgfbrap1, Stag1, Pmm1, Cnot2, Chrna4, AI597479, Pfkfb2, Percc1, Mex3d, Krt26, Dppa2, Diaph2, Coro2b, Cntn4, Ascl1, Aqp3, Ahnak, Aatk, Yju2,
Slc39a8, Rev3l, Papola, Pafah1b2, Nudt14, Garem2, Frmpd3, Capza2, Acyp1, Ssh1, Olfml2a, Limd1, Fjx1, Eya4, Adam2, Vps26a, Unc5a, Ubqln2, Snai1, Slc1a6, Ppp4r3b, Pgrmc2, Pfn2, Pbx1, Nxph4,
Ngfr, Mpped2, Dhcr24, Camkk2, Bmpr1a, Acot7, Pde4a, Mideas, Elovl3, Unc13a, Tmem98, Slc2a10, Plk5, Plac9, Nxph1, Kcnq3, Hrc, Galnt15, Cyp26a1, Chd5, Carm1, Birc5, Ago2
